# PMC8987207-DataSheet 1.xls-Immgen Fig 1F-ISP DP DOWN

Organism: Homo sapiens
Source: Enrichr library Rummagene signatures
Set type: gene sets mined from supplementary tables of open-access papers
Resource: https://rummagene.com/

Labelled down (1251):
LIAS CACYBP ZCCHC8 CETN3 ALDOA SKP2 MRPS21 NOL7 NSFL1C TFB1M RPL21 ZCCHC10 YBX3 EMC6 ACAD9 LAS1L CPSF2 HADHB VARS1 FKBP3 CSE1L DLAT NMD3 NUDT21 RPL26L1
BAZ1B DNAJC9 NFYB PRC1 COX5A ERCC6L SLC31A1 NDUFA2 RPS18 HINT1 OXA1L MIA2 SFXN1 MTCP1 SNU13 SDHB UCHL3 PHF5A PRMT7 MIB1 TBP SNX6 OTUD4 NACA NT5C3A
C1D MRPS22 FUNDC2 CDCA7L NME1-NME2 NCBP2 UBE2V2 DTYMK RPS6KA3 SUZ12 ELP3 PSMA4 GNG5 PPM1G PTBP2 CTAGE4 CHEK1 FKBP4 HDGF DNAJC19 RPL4 SNRPA1 CDC7 USP9X PDCL3
ORC2 RPA3 UBE2L3 BUB1 TARDBP CTSC FEN1 CTAGE9 CCNC RCL1 TXNDC9 RPA2 BRCC3 NSDHL MRPL23 RPL13A SAP18 CNOT9 GTF2H2 PBK TARS1 NAP1L1 NOLC1 ATP5F1EP2 BZW1
MRE11 UBE2J2 ALAD IARS1 ROCK2 AFG3L2 SLC12A2 MAGOH BCAT1 HADH TRIM37 LRR1 CRNKL1 CASD1 AK2 ALDH18A1 SMU1 ATP5PB ANKRD49 SRSF2 ERO1A PNPT1 COPS5 DHX9 CKS1B
CAD KRR1 WDR77 MASP1 DHFR HSPD1 RAB27A HSPA4 SUCLG2 NUP43 MRPL41 KYAT3 RPL26 ATP5F1E CDC16 SNRPB2 TFAM GRN BLVRA PA2G4 RIDA TRIM13 GFRA1 YME1L1 TMEM14DP
ST13 POGLUT2 SNX5 RPS23 XPO4 AARSD1 TBL3 LRPPRC COX7A2 TBC1D19 NUTF2 RPS15A DCUN1D5 RPP14 UBE2N PRKCI CCT4 HK2 TSLIG1 ATP5MK EBNA1BP2 SLC11A2 EXOSC1 RABGGTB TBCA
GRWD1 COIL CLCN5 FDFT1 CETN2 POLDIP2 SKIC8 COX6C ASPM GNG5B UFC1 STT3B SETSIP USP1 POLR2L B2M SLC43A3 DRG1 PHB1 FANCA TOPBP1 KCNK5 BST2 SRP68 SLC22A3
PHTF2 PSMD7 RAD23B ST13P4 CLASP2 YWHAQ RACK1 MSMO1 PSMB7 RPP30 THAP12 FUNDC1 CAB39L IMPA1 PRPSAP2 ANP32B PPAT CCNB1 MAOA TIMELESS RBBP8 XPO1 TRPM7 ORC3 EIF2S1
SSRP1 STT3A EBP NUP153 MBNL3 PDIA3 RPS15 ASF1A IPO7 NRP1 TMEM165 TPP2 NUDC YBX1 MYBBP1A GYPC BTBD10 RPS6 HCCS SRSF7 BOP1 MCM10 DDX10 CKAP2 PDK3
DHDDS NANP XRCC5 TSN RIOX2 RTTN ABCF2-H2BK1 ESD SDHA NUP107 TACC3 CDK4 PRPF31 RPS2 SH2D1A NDUFA9 PFDN2 USP5 POLR2J2 TIPIN WDR36 RPS14 FABP5P3 USP39 RPS3
LSS CTAGE8 MDH1 MRPS18B RPL17 MRPL2 PCNA IL17RB PLP2 CCT2 HERC4 SEC61A2 PSMB2 RAD54L RPS19 SINHCAF NME2P1 PRKDC DARS1 NUSAP1 FUS AS3MT IFI30 RPS24 GTF2F1
CRIP1 ALG3 VDAC2 NUP62 BABAM2 CDC42 AHSA1 EIF2B1 RBM17 JAGN1 MTO1 GLRX2 CNIH1 ALYREF UBE3A OSGEP PDIA4 ATP13A3 IPO4 HSD17B12 POLD2 KIF2A DDX52 RPSA MYBL2
NUP155 RPL23A POLD1 RPL7 SMYD2 NFS1 MAD2L1 E2F1 SSR2 PDRG1 IFT74 TUBGCP5 TIPRL PMF1 PDSS1 TMEM147 ATAD3B ALDH2 CCT3 NUP133 SORD SOD2 PSMA7 MATR3 CREG1
DNAJC10 SCFD1 PSMB6 TMEM109 RRN3 RPL39 CDK8 KRTCAP2 NDUFB6 POLA2 EXOSC9 CHCHD4 NDUFB5 NPM1 PABPN1 RPL30 MECR TSPAN6 KIF23 MTG1 CPAP CUL2 NUP160 STRAP SUCLA2
MIF SUMO3 MRPS28 DHX36 RAD50 ANP32A LGALS3BP PSMC5 IDH3A ARHGAP5 LSM3 PDE7A TMED2 PEBP1 MRPL18 MRPS18C SUV39H1 CASP7 NVL SPAG7 NOL11 RPL6 PARL YEATS4 NCAPG2
SMARCB1 ZMPSTE24 EFTUD2 INTS4 LAP3 C1QBP NUP93 UQCRH TMEM50B HMGB3 PITRM1 CERS5 NUP37 CDC5L RPL5 GTPBP4 EIF5AL1 SNX30 HTATSF1 HSP90B2P RBM7 TUBB4B COQ5 PHB2 PTP4A1
NDC1 SSB WDR75 UBE2L5 DBI RCC1 TMED5 MRRF INTS7 RPN1 FIGNL1 MELK THOC1 CCT7 GGA2 LMAN1 EEF1A1 FBL SAMM50 CKS2 DEPDC1 AMPD2 DRAP1 CTAGE15 LSM5
NOC3L DBF4 ADSL RPS20 ALG5 PIGQ DPAGT1 LSM7 NUFIP1 CENPF PHIP ITM2A CENPH EHD4 HEATR1 LANCL2 NARS1 SPATS2 HSP90AB1 BCS1L HMGCR ATP1B3 ATP5IF1 POLE4 PLAC8
TFRC RAP1A DOHH POLR1A DLD IMPDH2 NAA11 MTAP EIF4A2 NIP7 COX7A2P2 OAT ARL1 BCAS2 SCPEP1 CCNE2 PSMD5 NUP88 STX17 MRPL46 AHCY NDUFS4 PELP1 PRPF38A ANP32E
TXNDC12 RPL13 STIP1 THOC7 LDLR ST6GALNAC4 RRS1 RIOK2 SMC3 ATAD3A XPO7 RRAS2 RUVBL1 ARMC1 HSPE1 ADI1 ASH2L PSMD10 POP4 PABPC1 TPX2 TUBG1 B3GALNT2 PHOSPHO2 CASP8AP2
THYN1 PLEKHA1 COMMD6 HSP90AB3P TCF19 PABPC3 LRRC59 IPO8 ZNRD2 MTX2 SRSF3 APEX1 DYNLT3 XPOT EIF2S2 LTA4H UTP20 RPS8 PIGF SUMO1 RAN STMN1 INCENP ZWINT CLNS1A
SF3A3 RFC4 UBE2NL SLC71A1 RTP4 ST13P5 RPS4X RAB18 DDX27 RAB11A RPS9 ETFB MTX1 RARS1 SHMT2 SMARCAD1 FASN PUS1 UTP6 SLC35A3 REXO2 PSMC1 VRK2 RPL22 FEM1B
CDKN2C PRMT1 CDK6 MRPL3 RNF130 AMD1 MTHFD1 CENPC ELOVL6 PTGES3L-AARSD1 NUDT1 BET1 SQLE TTK CPSF3 LGALS1 MRPL48 CCNF VPS35 BLM MOSPD2 RPL37AP8 RPA1 DDX51 CENPK
HAT1 RPS5 IL7R SETDB1 SMO PSMA3 TGDS SPCS3 TRIM32 SLC25A4 GNPNAT1 UCHL5 NEDD8 TEX10 SYNCRIP NSMAF ATP6V1C1 EME1 NSF XRN2 RPS28 NASP IMMT ACTR6 ILF2
MRPS15 MPP7 LACTB2 EIF2AK2 GTF2B TAGLN2 SET POMT2 LRRC40 ZWILCH RSU1 NMI RPL14 CASP3 SMS NUCLEOLIN MRPL45 RPL37 GDI2 STARD4 IGBP1 ATR HIBCH ZMAT2 ATP5MF
NUDT9 OAZ1 MRPS18A COX17 EIF5A CTAGE1 ENY2 DNAJC11 KIF20A ASS1 ELP1 SPART PDCD5 FTSJ3 GLO1 NUP54 TOP2A RECQL GTF2H2C RPN2 HSP90AA4P POLR2B SRSF1 THUMPD1 RNF141
RPL35A PIGA USP14 PRMT3 PSME2 ANAPC13 RAD51 SHCBP1 DNAJB6 SLC30A5 E2F8 VDAC1 NME1 UHRF1 EXOSC8 PYCR3 CDC25C NDUFV2 WDHD1 TRAP1 SLC35A4 SDAD1 FKBP5 CTPS1 PTPN2
KLHDC2 ZIK1 PLRG1 TXNL1 FUCA2 MARCKSL1 CALU ECT2 UPF2 GTF2H3 CDC6 MTFR1 ICE2 PSMD12 RHEB FASTKD4 PRDX1 STAG2 RNMT NCAPH NUDT19 ECHDC1 ALG9 DHFR2 GALK1
EIF5B RPL36AL SMC2 DDX18 RRN3P2 MIX23 COX6A1 DDX21 ACSL5 ETFA NUDT5 SLC38A1 B4GALT1 KPNB1 PTP4A2 MCM7 GSTP1 TNPO3 CBX5 SHMT1 SYCE2 RRM1 BAG2 DDX24 CDCA5
SLC39A8 RPS17 GNL3 MRPS25 PRPF19 DEK GNPTAB TOP1 POLR2J3 CENPE BID UFD1 ELOVL5 NDUFB8 EEF1G E2F6 PGRMC2 RPLP1 VDAC3 LPGAT1 MTRR DDX1 KCTD5 HUWE1 ERH
ORC1 RANBP1 TMEM14EP SNRPD1 HELLS PSMA2 GART NEK2 PRDX6 SEC23B RNF7 SLC7A6 MCTS1 ANAPC5 OXCT1 TAF15 MCM6 PALS1 NDUFC1 SRM BRCA1 DPH5 SLC25A3 PSMB8 PSAT1
MYO5A TXN PSMA6 TXNRD1 CDC20 MRPL1 IFRD2 RPSA2 PSMA1 PTCD2 MRPL51 HMGCS1 RIPK3 CUL1 COX7C IDH3G HSP90AA1 WEE1 KLHL27 STOML2 TAF9 PAK1IP1 COX4I1 RANGAP1 CKAP5
ACAT2 MBOAT1 UQCRC2 VTI1B RFC2 ST7 HDAC2 GPHN RPL22L1 NR3C1 SRPK1 NUCKS1 NABP2 METAP1 RPL7L1 CHCHD3 NANS DYNLL2 NFATC2IP TOMM7 TMTC4 GSPT1 BCAP31 FADS2 ALS2
HSP90B1 GOT1 IDE UTP11 CLPP TIMM17A CCDC43 ASF1B PRDX3 POLR2H PSMC2 PSME3 TRMT1 PLK1 TCERG1 ARF4 THOC3 ECD WDR43 AAAS PRPF40A PSMD13 BRCA2 POLD3 PRDX4
TKT PSMC6 SRSF9 SLC30A6 TMEM14C PGRMC1 TTC1 SLC35B1 RPS26 PSMB3 NSUN2 GRSF1 TCEA1 CCND2 LRRC42 MCM4 TFPI CHORDC1 PPP6C GPR65 WASHC3 MRPL13 RPL31 RPL7A NUP85
PSMD2 MAT2A EEF1E1 ADH5 CPT1A CDC25A LIG1 CCT8 BTBD1 SNRPD2 GMNN RFWD3 MPHOSPH10 RPGR BAG1 WDR74 DTNBP1 TUBGCP2 RPS16 NDUFS1 PSMB10 RNPS1 EIF4A1 KIF11 FABP5
MTF2 CCT5 RPL36A ACADL BLMH LYAR RCC2 MRPL50 U2AF1 SPDL1 SASS6 PAICS PDIA6 SPAG5 UQCRFS1 ATP11C HACD2 SNRPE LDHA SLMAP SMARCC1 BEX3 SAR1B POLR3E IFNAR2
PPIA TOMM20 SEPHS2 DPH6 DDX47 UMPS NUP35 RAD1 FAF1 MTDH KRAS GZMA IMPA2 RPL10A TFB2M COQ7 COXFA4 CSDE1 BCLAF1 SKP1 MSH2 RBMX2 CHEK2 SEC61A1 EXOSC2
DBR1 ATP5MC3 VRK1 TPT1 CNBP PFKL SLC25A5 EEF1B2 ETF1 ACTL6A PEX7 RPS26P11 PES1 BIRC5 RPL11 PARP1 PPRC1 CHAF1B SERBP1 MARCKS GHITM NME2 COPS2 GNL2 PSMD6
RPL8 NF2 GNG10 CEP55 ABCB7 BCCIP ATP5PD SMC6 FANCM PAFAH1B2 ANP32CP ACBD6 ATP2A2 DUT MCM3 FMR1 ASRGL1 DDX19A ORC6 CCT6A FAIM NUDCD2 PRDX2 SDHD GINS4
NELFE CDT1 KIF2C COPS4 API5 ATAD3C ANLN SMYD5 UQCRHL CHCHD1 PRMT5 TERF1 RPS21 SLC16A1 THUMPD3 PLK4 COX6B1 POLR2J CUL4B TCP1 MRPS14 QSER1 PLA2G4A POLA1 SPRYD4
PTPRF DECR1 RPS3A ATG3 FANCL TIAL1 RSRC1 NOC4L EEF1D TPI1 PRIM1 ABCE1 ADSS2 ELOC PCGF6 TPRKB OPA1 DDX39A POLR2G PARK7 GTF2H2C_2 EEF1A1P5 WARS1 BZW2 OTUD6B
SCAF11 KPNA3 CYCS SUPT16H RRM2 SLBP RPS25 MCM5 UQCRFS1P1 MRPS17 MBD4 SCARB1 RPL12 NDUFB4 COPS3 MTCH2 FADS1 LIG3 TMEM14B AATF SLF1 HSPA5 WDR5 GTF2E2 NDUFA1
NT5DC2 ATP5MC1 EEF2K RANBP2 EXOC6 VPS29 PARN GSTO1 CEBPZ TCEAL9 PRPS1 SAP30 HMMR HARS1 STARD7 ZW10 USP10 WDR82 SUMO2 PSMD14 TPR POLR3G MRPL15 MAPRE1 POLR2F
RBBP7 NDUFV1 WDR55 OCIAD1 DCPS PUS7 TNFRSF8 PMF1-BGLAP MLH1 CFDP1 MCM2 MMACHC DTL ADPGK POLE2 MRPS33 ZCCHC17 FOXK2 AZIN1 CCNA2 HACD3 SERF2 RNPEP PIGX TRIP13
SUCLG1 DENR NDUFAB1 MTREX RBM14-RBM4 EIF1B SEH1L TK1 PTMA JOSD1 CTAGE6 RSL1D1 IMP3 MRPL11 ABCF2 PEX3 RPS11 MRPL17 DAP3 PPP1R7 RPL15 MPHOSPH9 GEMIN6 TPT1P8 SFMBT1
ASNSD1 MCOLN2 PRPF3 RBM14 BCAP29 DNAJA2 SNRPD3 PTGES3 MGAT2 PCCA MTHFD2 RFC1 PPA1 IGBP1C RPL23 TSPAN31 ME2 TOMM70 ATM RPL37A PARP2 AURKA GSR METTL5 GUSB
NDUFB11 KIF18A RFC3 PSMA5 RPIA CCNB2 USP16 UQCRB HSPA14 GPX1 LCP1 VKORC1 MRPL9 DNMT1 PWP1 PTRH2 RPS27L ATP5F1B EZH2 SF3B3 NIFK MRPL24 LTV1 HIGD1A PSMB1
MORF4L2 NDUFB10 TRNT1 EXO1 RAD51AP1 MRPL32 IFIT2 MRPL19 UTP18 QTRT2 EXOSC7 SSBP1 UTP4 RAD17 TXNL4A PSMD1 ADK SLC39A6 GFM1 CDK2 TMEM33 EI24 NCBP2L POLR2D CNIH4
NIT2

Study: PMC8987207
